Transcription factor: DDIT3 (DNA damage inducible transcript 3)
Species: Homo sapiens
Database: TFLink, small- and large-scale evidence

Targets (2708):
COPZ1, LINS1, DUSP7, PIGP, MLF2, PLD3, NAPA, TPM4, TIMELESS, LMLN, IFRD1, PDCD1LG2, DNAAF1, WSB2, KRT17, RNF181, RNF149, BEST1, BCL2L13, IPO4, RAD23A, TSPAN1, HNRNPH2, CMIP, USP36,
QTRT1, SLC16A6, DENND10, RAD51D, HDLBP, APLF, ZNF324, BRI3, SNRNP48, HOXC10, VPS45, TRIM25, DACT1, FBXO38, SLC36A1, MICU1, NCBP1, ATP5MC2, ADAMTS1, ACAA2, EFNA5, USP9X, TCEAL8, NSMAF, CPSF2,
POLR3A, CEP63, ANLN, C1QTNF6, LTBR, UTP4, PLOD2, IL31RA, TMED7, TRIM56, ATP6V0B, EEF1D, CAPG, HSD11B1L, SPOP, FAAP20, PSMB5, AARS1, ZBTB9, RAB21, TBC1D20, MTDH, TRIB1, NDRG1, PPP1R12B,
NOP14, GLA, ZBTB24, CASK, S100A11, CDK20, FOXRED2, AATF, UBB, GABARAP, KAT14, ATP6V0E2, ZNF486, DNAJB9, FAM227B, SSTR1, MEGF9, ERI1, SMPDL3B, PECR, ODC1, LAMTOR4, CD70, PRR5, UBAP2L,
ASPSCR1, AJUBA, TRIM69, TFE3, GATA2, IGHMBP2, GIGYF2, BRD3, ABCA5, SYT7, PRMT3, ZNF789, LMNA, TTC14, PIP4K2C, PRRC2C, PRXL2A, NKIRAS2, TGFBI, RBM18, SEMA4C, FAAP100, H1-10, NR3C1, PHC2,
ASXL2, NLN, MGA, CTSA, SLC35C1, NFKBIA, SLC33A1, SNAPC5, SCOC, RTN3, FOXD1, FAH, SHKBP1, LATS2, HELQ, SRSF2, HAPSTR1, OLFM2, RPL34, MAN1C1, NUDT14, SYBU, HNRNPU, C1orf174, NPIPB8,
NGLY1, UHRF2, CPA3, COQ10B, AEBP1, CEP120, ACIN1, TOP3A, UBE2D3, MVK, SEZ6, LRBA, S100A16, P2RY11, UBFD1, ANKRD11, GNPDA1, MT2A, B3GAT3, PAM16, MARCHF1, MAB21L3, IQCK, PGAP2, LTBP4,
BRD4, RIPOR3, TPCN1, RPL23, PDK2, R3HDM1, TAGLN2, CFL2, DRC9, KCNG1, SLC9B1, TMED1, ZNF638, KNOP1, PPP2R2D, MTCH2, EEF2K, EPS15, PIWIL2, USP2, FMN2, LUC7L2, SLC35D4, EIF4G1, HAUS4,
DKC1, TUBA1B, CLK4, SLC1A5, SLC35B2, ANKRD42, ZC3H18, MED7, ANKRD12, FCRLB, ZC3H11D, ISG15, CCDC38, GPD1L, TMEM184C, LHX2, MCL1, C14orf132, ARHGEF3, EIF4H, EFHD1, BUB3, ZBTB35, YARS1, CYTH3,
SLC25A28, SNX30, TULP3, ELK1, PNRC1, AGER, LZTFL1, LGALS8, RSPRY1, HSDL1, TEX2, PRDX4, HNRNPF, NEDD4L, CHRM1, SUB1, SCN4B, ZBTB10, ARHGAP11B, ERN1, SUCLG1, ARMCX6, ITPR1, INPP5B, IL5,
RAD51AP1, CSNK1E, URGCP, HSF2, ZNF143, MFAP3L, VEZF1, EMC2, GRID2, YIPF4, HAUS6, GOLM2, ZNF268, EFCAB10, ARNT, OSGEP, THSD7B, MTM1, SPR, NUS1, CXXC1, AIDA, BMAL1, HEXIM2, KDM4C,
CMSS1, SLC2A14, TRIM34, SCLT1, SLC16A5, MTCH1, DGKQ, MGAT3, BDNF, SLC19A3, RPS28, SDC2, CHMP4C, ETS2, SLC13A3, RPS7, PSAPL1, EDEM1, SASH1, KIDINS220, INTU, PRAF2, NPY1R, HSP90AA1, ATF6,
ZNF169, HEXA, CHEK2, XPNPEP1, RARG, G2E3, PRH1, TMEM52B, RAB39A, NUP58, NEK6, SLC16A13, TMEM33, ARHGEF7, DAW1, CUEDC1, DDX18, NEIL3, TMEM169, GBP3, LAMP3, ABCA10, CTSE, DERPC, STUM,
RGL1, SETD3, HMGCL, MDP1, ANAPC5, ATF1, ALOXE3, NNT, MIB1, U2SURP, OIP5, APC, E2F1, IDH1, OSTM1, ENTPD6, DNAJC16, DGKD, HLA-DMA, CDK7, KIF2C, STRA6, CECR2, RUVBL1, ZFP36L1,
GSTO2, GNAS, TNFRSF10B, CXADR, MAP3K12, CDC42EP3, WDR75, MBD4, MICOS13, LIN7B, RARA, NOP10, TTLL11, TRIP6, HINFP, ZBED3, SYNC, RPS24, ZNF775, RETREG2, PHF20, TRAPPC3, XRCC5, PKN2, LRIG1,
SKP1, GTPBP2, TEX10, DENND6A, KRT34, RAN, HERPUD1, TNPO1, OTUD7A, ATG7, XKR9, RTL8A, TBC1D16, DHPS, CENPM, NBR1, CLPSL2, DDX5, ZNF331, ORC1, HSPA9, SUMO3, MTHFD1, LYRM1, ST6GALNAC3,
SLC19A1, RIMKLB, WDR44, RGS3, RASGRF2, NOD2, MYO5B, MRPL30, TMEM9, ITGB3BP, DDX42, KMT5A, PANK3, SNORC, USP14, DAXX, MRPL21, PLRG1, S1PR1, MAX, VRK3, NUAK2, SHOC2, GLDC, WSCD1,
TBL1X, RPA1, VLDLR, GBE1, RBM19, NFASC, CCDC77, PRCP, DGLUCY, CLUH, ITPK1, WASHC4, DLG2, CNNM3, PRR5L, CDCA4, YAF2, CHCT1, USP45, ABCD3, HRAS, SRPRA, FOXD3, SNAP29, EHD1,
SESN2, CHD1, ABT1, COLEC11, TAS2R1, EFNA1, NINL, NRG4, TUBGCP3, HCFC2, EIF5A2, DOHH, MED13, PLIN2, SLC11A2, TLL1, BCL2A1, SYPL2, MLX, FBXO32, ERP29, EID1, KLF15, SFXN4, CLK3,
SHMT1, SLC7A11, CHIC1, GFPT2, SYNCRIP, MRC2, GTPBP6, ITGBL1, LIG3, GRAMD1B, PIM1, MITD1, DHFR, MCOLN1, DDX10, HEMK2, ZNF510, SOD2, PPP3R1, POGLUT1, COMTD1, ATP6V1E2, NTMT1, ARMC9, GPR146,
UBXN11, PYCR2, TXNDC15, EEF1AKMT4-ECE2, LIN52, MFAP4, CPEB4, SLC25A13, ZNF705A, POLK, THRA, AKNAD1, APBB2, HMGN1, SLC38A7, ZC3H4, COMMD2, SRI, DNAH11, RAB3GAP2, STC2, UTP11, COG1, TMEM102, WSB1,
PIK3CD, DNAAF19, GTPBP10, MMP11, CUL3, LDAH, UBA52, RNMT, GTF3C1, GZF1, PLEKHG4B, KIAA2012, RAD23B, MAEL, WASHC2C, ATP5IF1, NSMCE2, DPP9, SMAD4, BPTF, MTHFD1L, CAMTA1, ZIC1, ARL6IP5, USP40,
BRCA1, CCNK, SBNO2, PPL, ZFHX4, CBFA2T2, ARNT2, GSAP, MRPL36, ZNF766, NLRP1, OSBPL8, MMS19, FN1, AFAP1L1, RASGRP2, SNX21, NRBF2, XXYLT1, REV1, PREPL, MRPS15, PFDN1, CCDC90B, CACYBP,
PLCXD1, PARL, NDST1, SEC11A, ZMAT2, CAD, CDKN2C, ARPC5L, CYB5R2, RPUSD4, SLC9A1, MYL12A, MAPK12, ALDH4A1, GEM, GATB, NUCB2, STC1, DZIP1, ATP6V1G2-DDX39B, TLE3, TAF1, ROBO4, FRMD4A, NSD2,
QKI, MAD2L1, GTF2H1, MYEF2, WBP2, PRKCSH, PLBD2, HOXA4, CEBPA, TNFAIP6, FRY, NUP98, HMGB2, SSR3, EIF3G, NPLOC4, JMJD8, NADK, HECTD3, KRTAP2-4, CD46, STEEP1, KBTBD7, TBC1D5, NAGLU,
TNS1, NDUFS6, ANKRD53, VPS9D1, PPIL6, GNA11, PHC3, CEP70, EML2, SLC22A5, TUBB6, CEP162, CTIF, ARL14EPL, CRISPLD1, ASNS, SERPINB8, CDC42EP5, UNKL, FOXRED1, ZNF221, MIGA2, DLEU1, BNC2, LMO4,
EML4, DTNA, PPA1, CREB5, ELL3, PHYKPL, PI4KA, MYO10, HSD17B7, FAF1, MCF2L2, HOXB3, BIRC6, TXNDC12, PUSL1, NOL8, UNC79, UTP18, EIF4B, GGA2, NDUFAF6, TOGARAM1, UBXN6, PITPNM1, HYOU1,
TMEM131, ADGRF4, MAPK14, C15orf62, AGPS, FKBP9, MIS18BP1, RAD54B, TMEM50A, NUDCD3, NEK10, MT1F, CAMK2G, MRRF, EAF2, UBE2D4, SMARCAD1, CCDC33, MB, MED20, BTBD19, ANXA6, ATP5PB, AMIGO1, SLC36A3,
CBX4, SEPTIN3, NNMT, PLEKHG5, MOSPD2, ZNF217, ERGIC1, C2orf42, TNC, KIF17, ALOX5AP, DHX35, ARMCX3, DISC1, JAG1, COMMD9, PRIM2, ADAM28, RBM15B, SRF, CD63, KRT8, ADGRG1, FDXR, NR4A1,
PRR4, SLC1A4, RERGL, MAML1, GALNS, SWAP70, STK38L, HOXB7, GIT2, UBALD2, CDHR2, CASP9, AURKA, ATP6V0D1, KDSR, HMGCR, GNL2, MIPEP, C1RL, BSG, FRMD6, HOXD9, IL20RB, NUP188, MYO1F,
LIPT2, SMC3, XPO1, SET, DCAF11, GNPTG, COPRS, ALCAM, FBXW4, NRL, HERC5, RUSC1, DDIT3, CAPN10, RRBP1, DET1, ATP6V1G2, ADAMTS12, FAM229B, TMEM232, DNAAF5, LIMA1, SPNS1, EIF4G2, NAGPA,
TCEANC, TNKS2, CHAC1, ERC2, MPG, DLX2, LRIG3, ATF2, JMY, FLAD1, CALR, ZCCHC8, TRPM7, MCM2, LRIF1, CTSD, ADD3, MCCC1, PPARD, BPNT1, BMI1, RNASEK-C17orf49, PAWR, HIVEP3, ANP32E,
FBXL2, BMF, TAF15, ISLR2, KPNA7, IL1B, MAPK13, VAC14, SGO1, FAM13A, UROS, FEM1A, FEZ2, ANP32B, THNSL1, ZNF93, SMIM20, CREB1, BRSK1, WHAMM, DIS3L, ACAP2, HES4, HSPG2, PDCD6IP,
M6PR, VEGFA, PHLDB1, RLBP1, CRK, MAP2K5, AMPD3, PTX3, TSEN15, TRIP11, CLCN3, ARL8B, CIMIP5, GFI1B, ABCG1, DNAJC13, TLE6, FGF1, CDK15, PRPF31, CCDC80, SIK3, WDR77, USP27X, ZSWIM2,
PDPR, FZD4, PRMT9, MAPKAPK3, CENPP, SLC16A1, METTL16, RNASEK, CNTRL, RCBTB1, MAP2K6, ANXA11, CCAR1, ASPHD1, SLC39A11, LDLR, CEP126, PRELID3B, LPIN2, MRPS30, WNK4, LFNG, TIMM44, GALC, SYCE3,
ORAI1, COQ7, NATD1, MCCC2, BRWD1, AFF4, GATD1, SMCR8, FYN, MEX3C, TXLNG, CCDC163, MCM7, SLC67A1, DST, TIGD2, WDR25, C19orf25, NR1D2, TMEM71, PDP1, STX8, DYNC1I2, CLASP2, ESCO1,
FBXL20, GLYR1, SIRAL1, PIERCE1, ATP6V0C, SPAG4, ODAD3, HNRNPH1, DGKG, DCAF13, GBP2, CMC2, CUL4B, ITGA8, LAMA1, DHX37, THOC1, GOT1, ATP6V1G1, WDR82, TSPAN31, RIC1, ABCG2, USP28, GIPC1,
POGLUT3, ABHD14B, CAMTA2, RIDA, PPP4R4, KSR1, SHANK2, DCK, BEND6, C2CD5, MLPH, AQP3, SENP7, G3BP1, ACAD9, ATP2C1, RHEBL1, TMEM120B, CDKL3, ATP6V1C1, DYNLT4, CALD1, MBTD1, NOL7, C2orf76,
E2F2, GEMIN7, CORO7, BBIP1, CAPS, FADS1, KPTN, SUMF1, USB1, THADA, TSR2, OR10S1, FAM234B, SDC1, BCAT1, PLA2G12A, TMOD3, SREBF1, CLCN7, AHCYL2, TSLIG1, NRXN3, DCUN1D5, EFTUD2, ZNF579,
TMEM205, STK25, GMCL1, FOSL2, GABRE, TSGA10, CCDC88C, MARK2, KRTAP4-2, MMP3, WASHC2A, TGIF1, PTTG1IP, RELL1, SNX2, QSOX2, MINDY2, NFU1, SARM1, SNRPE, IGF1R, ABLIM2, STARD13, POLQ, KLF16,
COL7A1, RPL36, SGK1, DTWD1, PIP4P1, SFR1, MTSS2, ISOC2, FANCM, TOMM20, EEF2, MDM4, RDH11, LRPPRC, MFF, RTF1, EFCAB12, VPS8, TCF3, EPAS1, NR2F2, DEPDC7, LRRC4C, PTPRM, BCAS3,
EEF1AKMT1, LGALS3BP, KRTAP4-6, EFHB, GET4, VPS26A, TBC1D8, BHLHE40, ACTG1, SERPINF1, ERI2, GMPPA, PUS10, ZNF548, LIN54, RBM43, COQ8B, DOCK5, DYM, ACTMAP, IL6R, ICAM1, DIO2, RFK, PLAU,
ALPK1, PTK2, MPPE1, CPSF6, TTC3, AHRR, MCMBP, PRUNE2, SCAPER, VPS37B, NDUFS4, MSANTD3, METAP1D, UPF3A, TMEM41B, CENPH, PCM1, SRP72, RNF214, ESYT1, TMEM268, CUL2, CC2D1B, KLHL12, DLX4,
NRAS, ARL2-SNX15, TRIM2, AREG, PIP5K1A, HOXB6, TSC1, MIEN1, PHF3, SMIM14, ALDH6A1, ZNF223, PPA2, OSBPL1A, INTS13, ATP6V0E1, VBP1, UBTD1, SMAD3, ZNF146, MFHAS1, PEX7, MIDEAS, SPATA24, MEIS2,
RAB5A, SLF2, MAT2B, TNPO3, AKT1S1, NDUFA7, OLR1, BUD31, NR2E3, SPAG1, CD164, SLC26A4, ENKUR, RBM5, KIAA0930, L2HGDH, PSMB10, NEU1, RHBDF1, PKD1, IDUA, CACNA1A, B3GALT6, TBP, LAMP1,
SNN, MED30, TRPV3, PLEKHG7, TRAJ10, YBX2, FAM217B, WRAP53, ETV1, VPS72, SH2B3, C19orf47, TFAP4, ZNF565, ZNF335, NTPCR, CCDC125, CCDC191, LRRFIP2, TUBB, PNPO, PTPN12, STXBP1, PCBP1, ADAT2,
KLF3, TTF2, WDPCP, UBN1, SORBS3, THAP8, PLA2G6, BEX1, HMGXB3, FDX2, TMEM126B, PNPLA8, ARL4A, EPB41L4B, ADAR, NUTM1, AMZ2, TIMMDC1, MBNL1, SETMAR, SLC9A8, LGALSL, DRC3, STMN1, PPHLN1,
CTSF, KIAA1549, METRN, SYTL2, AGTRAP, HOXA1, RHBDF2, EPS8, DROSHA, HAVCR2, CCNG2, H2BC12, PPCS, POLR2B, DPY19L1, GMFB, OSER1, PNPT1, PLA2G4C, ERCC1, GTF2F2, BCL2L10, NCOA5, TMEM18, NAA60,
ARRDC3, GJC1, NME2, MYDGF, ATG3, SEPTIN2, KLRG1, GPSM2, SRD5A3, PRPF3, RAI14, HNRNPM, CD151, VPS50, RRAGB, EGFR, ARID1A, ZNF33B, SDHAF3, NAP1L4, SMURF2, CHST1, WASHC5, RASSF2, TAF6L,
MUS81, ARL15, YBX3, USP39, TFB1M, C4orf33, KLF11, BTF3L4, ANXA1, GPR137, SH2D5, GTF3C5, WDR17, CAMSAP3, UTP25, RPL6, SKIC8, MAP1B, SLC2A1, NPTX1, EXOC1, UQCC5, SLC61A1, SLC39A14, SOCS2,
SLC35A5, RCC1, SFXN2, B4GALT2, TMEM260, NFE2L2, DCPH1, AKR1A1, DUSP1, THUMPD2, SLC12A4, EHMT2, STT3B, CCDC47, BDP1, DFFA, FBXO41, KRABD3, RAPGEF2, DHX58, DKK1, HPS1, ANKRD1, NIPA2, TPT1,
SETD7, ARSG, MORC2, CHEK1, VPS33A, CDCP2, ISL2, SYNPO, MCRIP1, SH2D3C, RND3, PPP1R3C, DAZAP2, VSIG10L, PCK2, TARS1, GAA, SYT12, GNS, BEX4, RRM2B, SH3TC2, PHACTR1, CLDN7, RNF145,
FNIP1, HSPBP1, NCOA7, SERPINB2, VCAM1, TFDP2, CARS1, CENPA, NFKBID, NPL, PPP1R13L, HDAC11, MDC1, PRPSAP2, SPNS2, PCYOX1, BEGAIN, CSTA, CASS4, SKAP2, CLIP1, BNIP3L, PIK3C3, CDCA7L, TPP1,
WWP2, TCEAL3, PIAS4, LRRC37B, SCLY, ATF3, DRAM1, AK9, VPS16, DDX24, SIRT1, PAAT, UROD, ZC3H3, MTHFR, HOGA1, CUTA, STK3, MED13L, NUP93, DUSP6, HOXC9, AVPI1, INTS6L, SMIM5,
TRMT1, GYG1, DNAJA3, FBXO48, CAMK1G, COMMD6, RUNX1, RLF, USP43, RMND5A, ENO3, AKAP11, CEP55, SHC1, SLC31A2, UBR4, CCDC171, PRPF38A, CCDC138, TMED10, MXD3, IGFLR1, TRAPPC8, PLEKHH3, ARFGEF2,
ACCS, VWA8, FBXO10, C9orf43, NFKBIZ, TMX1, ATXN3, AIG1, RIMOC1, ARMCX4, DBI, CHN1, TADA1, ALPK2, SYNGR1, SHC4, TASP1, POLI, ARPC2, DDRGK1, TIGD5, PYCR1, BLOC1S1, MARK4, MICAL2,
VIM, MARF1, STAT6, CLMB, RFX2, CEP95, SLC22A11, TXNRD1, CTF1, NFIL3, REPIN1, ACTN2, ADIPOR1, LOX, SLC43A1, MCC, RAB3D, STK40, RRAS2, MTO1, FRAS1, NTHL1, OAZ1, SLC26A11, OPLAH,
CAPN7, MAPRE2, RGS7, HMOX1, KLHL22, MAL2, BMP4, CAMKMT, ILF3, PROKR1, CIAO2A, TRAPPC2L, SHTN1, PSAT1, TMEFF2, MAPK6, WIPI1, PDLIM7, METTL21A, SLC25A51, MAP2K7, ZNF276, ACOT6, AP1M1, MLH1,
LARS1, TM4SF4, ATF5, NECAP1, NFATC3, CDC7, TPST2, TSPAN19, CGRRF1, GIT1, TTC7A, RNF212, HMBS, QTRT2, ZNF706, COMMD4, TMEM114, FOCAD, NXN, TSN, MED15, DCUN1D4, TPMT, EIF3F, UCK2,
PAEP, C12orf76, MAFF, UBE2J1, CFL1, BROX, SLC25A32, PARP6, MFSD11, RBM45, RUFY1, GNB2, SPOCK1, IL21R, FGFRL1, DDX43, RABEP1, MTHFD2L, ARL2, MYO18B, TBC1D15, ODF2, UBE2Q1, PC, ATP8B4,
PDS5A, GPA33, UBE4B, CHMP2A, MAP1LC3B, CNOT12, D2HGDH, OSBP, CFAP299, CEBPG, SHMT2, SLC35E3, ALG1, CSTF3, ULK3, NT5DC3, RAB7B, SUPV3L1, PABPC1, C8orf74, SOS2, RPS27, TLCD1, MEF2D, TCN2,
EPHA2, SEH1L, KRT75, EIF1B, VGLL4, SYCP2L, NLRC4, MSI2, STX16-NPEPL1, SLC7A7, SLC27A5, GPR176, IGF2BP2, PDCD6, ZW10, YAP1, TRAC, ITGB4, BBC3, VGF, SLC48A1, NR3C2, SBNO1, TOM1, SLC38A1,
ATXN10, KDM1B, ARHGEF19, MIMS1, MYL12B, NANOS3, DISP3, SLC25A26, CAMP, GBX2, ABCC8, DBP, DHCR7, ZSWIM5, HTR1D, KANSL1L, RACK1, PTPDC1, TNIP1, SMAD6, PARD6A, SLC12A9, RPL31, CTNNA1, MARS1,
LACTB2, TLCD2, GRAMD2B, DDX19B, STIP1, YTHDF1, WNT10B, NCR3LG1, XRRA1, ACSS2, CDKL1, VHL, WDFY3, SMAD7, NFKBIL1, FNDC3A, CLPB, HPS5, SPEF2, ZC3H12A, KTN1, C10orf53, CSTB, ANAPC13, CANX,
TRMT112, TMEM14B, ZC2HC1A, FSTL3, GNL3L, SDR39U1, UBC, ANGEL1, ZNF566, USP31, SMAD1, IARS1, ZEB2, PSORS1C1, TMEM156, ZNF292, ENC1, CCDC159, NEGR1, EFCAB13, RBM27, PI4K2B, PTP4A3, DYNC2H1, ZMYM6,
RAB31, EVC2, ATOSA, KCNQ2, COPB2, XIRP1, LRRC37A3, WASF1, WDR7, SH3BP4, DNAJC19, WDR62, VTN, METTL14, ATP2B1, RNFT2, H2BC15, FAM174C, SH3GL3, TMEM150A, AMZ1, SLC9A5, PDXDC1, PRR5-ARHGAP8, PSMB1,
GAPDH, DPAGT1, STK17B, C4orf46, CREB3L4, HSPH1, MEX3D, CCDC91, CAV1, ARHGEF16, COX14, APOLD1, SIAH1, SYNRG, BTBD7, CST7, ECHDC1, GXYLT2, DPP7, OGFOD2, PALLD, DCUN1D3, TMEM40, PCMT1, PCGF2,
DMGDH, GRK4, AP1AR, CDK2, NPTN, IRF2, PPM1F, ELP3, NDUFA12, NUCLEOLIN, MRPL15, POLR1G, PDAP1, FAM149B1, GEMIN8, DUSP3, SLC12A7, DUS3L, SIL1, BAG3, KCTD16, ITPRIP, PDE2A, CHMP4A, PHF12,
DEAF1, FNBP4, RNF146, GK, PLTP, L1CAM, ARPC5, FOXM1, RAB11FIP5, SCG5, CCNB3, TPM1, CEP41, SEC23IP, PSG6, PTGER4, ATP6V0A1, LRRC8D, DNAJC22, ACTN1, ZNF106, SPNS3, RMND1, PRDM15, DOCK10,
C5, CCNT1, HECW2, RMC1, AMDHD2, HEMK1, AP1S2, LGR4, IGHV1-3, HDAC4, ZNF512, SCRN1, ATXN1L, ANAPC11, DOLK, SRM, POP1, RNF114, COTL1, COQ5, GNAI1, ITGA7, SLC25A38, PATL1, FAM187A,
SUMF2, CNIH3, FOXK1, ACSF2, CLN3, SPRY4, IL6, RNF14, FAXDC2, UCP2, TBCEL, NF1, RNH1, CCNB1, GON4L, AFF1, DYNC1LI2, FAM168B, SBF2, GPER1, TBC1D24, FBXL5, OSBPL10, IFIT2, STAM,
ZNRF2, SPRED2, ZBTB44, REN, RPGR, NDUFV3, TESK2, VAPA, HSPBAP1, INTS6, FAM13B, YJU2B, WDSUB1, LRRC41, PHACTR4, TXNL1, EIF2S3, ENO2, TAF4B, DDAH1, ZNF414, ADNP2, NET1, SLC45A4, SLC68A1,
ZNF800, CACUL1, PDLIM1, BEX3, ADK, AP3M2, ACD, RSRC2, THAP1, RHOQ, ST3GAL5, XPC, SGSH, GAD1, DVL2, MATR3, ZNHIT2, LIMD2, SQSTM1, KDM6A, TENM2, TM9SF4, DRC10, ALG13, GPNMB,
PACSIN2, UCHL1, PALM2AKAP2, FGGY, RBPJ, SMYD4, HIVEP2, IFT122, ARRDC4, CFDP1, AP5Z1, NEK8, CASP5, STARD10, GARS1, STX16, CALCB, RFESD, SRPX2, AIMP2, SNX27, TRMT6, KCTD7, PHKG2, LRRC56,
ADAM10, NIBAN2, INHBE, FHAD1, TAB2, TLR5, PES1, ABCB6, MEIS1, COMMD8, TIMM9, STX6, MAP7D1, KLRK1, STAU2, SLC26A2, TFEB, TICAM2, OGDHL, FANCB, AP2S1, IFI16, SLC35H1, ANKRD13C, TSR3,
GORASP2, CCDC57, OXCT1, IMPDH2, AIRIM, BDKRB2, TPD52L2, WDR43, RAD51B, LMTK2, SCPEP1, SHH, NIPA1, PRIMPOL, TULP4, C3, SERF2, TIGD6, ULBP1, PICALM, ASCC2, TRPM8, CCT5, NLRC5, TOM1L2,
RSU1, HNRNPC, RCHY1, ZNF726, CLU, NUDT1, TAL1, LAMP5, HOXD1, ABCB9, CCDC9B, MIDN, CERCAM, TFPT, C1QTNF2, GAS7, ABRACL, FST, TMEM132A, ABHD17B, ASCC3, ABCC10, EVL, FLCN, PRR13,
RASSF8, TAF5, KMT2A, PDP2, RAPGEF3, SEL1L3, CPNE2, ADISSP, RNF185, GDPD4, DAGLB, PTDSS1, NISCH, ACAP3, KDM6B, ASPH, SEPTIN11, BCL6, KIFC3, NEURL2, HASPIN, TIPARP, ERBB3, GARNL3, NQO2,
JRK, PTBP1, CSF3, F3, SAMD4A, SPOCD1, EVI2B, ZNF316, WLS, GREB1, PAFAH2, CDC40, RPS13, TRPC4AP, NKPD1, TRMT10B, XRN2, SPART, ATPAF2, ATP6V1E1, NSUN2, CAB39, ZAR1L, HSD17B4, PBXIP1,
FADS3, REXO2, PSMD9, PTMA, GOLIM4, POLR1B, TRAJ11, CFAP52, ISG20, SYNPO2, ASB1, RAPH1, SLC35F2, GID4, SPX, APBA3, SSR1, PLCXD2, FABP6, HAGH, THAP5, SLC22A23, CCL5, SLC22A4, NUDT4B,
BAALC, FUBP3, SLC60A2, C6orf132, PEPD, LRRC49, TOP3B, LRRC75B, AP2B1, SPRING, ACOX2, MYH9, SPTBN5, GDF15, OLIG2, DNPH1, PRKCH, SSB, FAM193B, ACACA, CLN6, SCYL1, RNF187, FERMT2, FUT3,
TBK1, CLIP4, IRF9, TFRC, XPOT, RAD50, MBD6, SNX1, IFI6, DDX54, IER5, CHSY1, CNN3, PEX16, EMC9, ZBTB40, ARRDC1, MCM8, ZNF16, FGF11, PBRM1, RC3H2, FERRY3, APEX1, EFEMP2,
KHSRP, USP49, LAPTM5, PTCH1, PRNP, SCNN1A, CUL5, TIMM8A, SEPTIN9, KLHDC2, SPEG, SLC22A2, GTF2A1, CDK17, SP140, PPT1, RNF227, WARS1, RBBP4, TINAGL1, EARS2, SUPT5H, EPCAM, TRAJ23, TNFRSF1A,
SAXO5, GLT8D2, TIMM13, FER, AKT3, SPRYD4, SLC12A5, CDK4, CHAF1A, FEM1B, TMEM68, SAP30BP, TXNIP, AKAP12, PLCG2, LIN37, GSDMD, MYO1B, FBN3, RPL13A, DDIT4, CCDC14, KPNA1, MTAP, DEF8,
CHCHD5, S100A6, RCCD1, AEBP2, LARS2, TMC6, CLCN6, RELB, BOLA1, TMEM116, HACD1, IGF2BP3, KLHL24, MFAP2, HBP1, KCTD5, CCDC32, SOCS5, PMM1, TNFAIP3, INF2, ZFTRAF1, ZBTB20, ARL3, CEP164,
IKBKE, PPP1R3D, NDUFS2, SLC3A2, P4HA2, TREX1, TMEM222, PLPP2, BZW2, UBXN1, TIAM2, STAMBP, SATB2, CLDN6, SACK1G, PGAP6, MAEA, FAHD1, ZNF587, PRLR, TRIML2, NADK2, RBX1, LNPK, LTAP1,
ZNF322, GALNT11, CETP, MAPK3, ZZZ3, TBC1D9, ERAP1, DEDD2, RAB3IL1, CDCA8, UBE2B, CDIP1, CISD1, RAB24, VMA12, C9orf85, HYAL2, ODAD1, GRPEL2, C2, ALS2CL, SPRED1, SIRT4, POC1A, PCBP2,
TRUB1, WWC2, C6orf62, RPF2, AMMECR1L, RAB7A, SHPK, UTRN, SLC12A8, RAB3IP, ARHGAP12, EIF3A, TRAJ3, AMDHD1, SIRT2, USP32, UQCRC2, TEF, PRDX5, CLK2, CORO7-PAM16, PTPRQ, FAM117A, ACOX1, COL1A1,
PDE12, IL1RAP, PPP1R15B, FAM219B, CARINH, CDK19, STRBP, NICN1, DAPK3, POLM, SLC4A2, ZBTB38, WDR90, BRD2, SGPP1, E4F1, CCDC61, UTP20, NARS1, STIM2, CRYBG2, RWDD4, DHDDS, CELF1, TXK,
NUSAP1, C19orf38, TMBIM6, ABCF2, ZNF84, MED28, ARHGAP26, DDX27, PKM, PCCB, TFPI2, MBP, JMJD1C, RPL19, CCNL1, DDX21, FBXO31, ZC3H12D, UQCR11, ANKRD13A, KLHL28, SKA1, PBX1, DENND5B, CABLES1,
CXCL2, BMP1, AP4M1, COX18, FMR1, SYCE1, CHD7, CEP350, EML1, ZNF132, DDR2, ADGRG6, SETD6, NUDT4, IL23A, CTSB, DCAF8, TMEM42, ADGRD1, MFSD1, XRN1, CISD2, TNFRSF9, SENP8, TBC1D17,
GMNN, DMAC2L, KAT6A, KIAA1671, LAMTOR1, RRAGC, ZNF641, DYNLT3, TRIM63, GLTPD2, SLC37A3, SLC25A12, ZNF503, RUBCNL, WNT5A, ANK2, PTPRB, GRN, EIF4G3, SPCS2, DLG1, OTUD3, TRIB3, LARP1, VPS41,
PSMB4, COA7, S100PBP, CTNS, FBXO33, ATP13A3, BRD1, RAB2B, NFE2L1, PNN, TTLL4, TF, NEMP1, SPRED3, SEZ6L2, SMPD2, ACY1, STX4, NEDD8, CD44, TFAP2A, ZBTB1, DIRC1, KREMEN2, HMGN2,
DUSP8, OSBPL7, SPHK1, HHAT, KHDRBS1, ZBTB7A, CCND2, PNP, ROR2, PSMD1, NARF, KAT5, PNPLA2, SRSF3, ARAP1, SAE1, TOR3A, PPFIBP2, ANKRD27, ARHGAP25, EIF4E, SMARCA2, SLC25A46, HIPK3, EXOC3,
TCEAL1, TBC1D13, CNPPD1, PLEKHA7, PRELID1, SNRPA, H4C1, LYPD1, DTNBP1, CSTF1, RREB1, RNF166, MAGOH, B4GALT7, RAD9A, WDR81, APOL2, EPS8L2, GHITM, PEAK1, ZNF507, CELSR1, SMURF1, NOS3, LAIR1,
ITK, PTPRG, WEE1, CCDC85C, SLC38A2, RCAN1, C4orf36, POLR3E, MAT2A, MRPS2, CFAP107, HMG20A, CHD9, LCN2, THRAP3, CCDC9, ZNF280A, GLMP, MCF2L, KHK, CENPU, UBE2F-SCLY, ECD, APBA2, OSGIN2,
HOXD11, EEF1AKMT4, FILIP1, MARCHF8, ABHD16A, TSC2, MEGF11, ZCCHC9, RAB39B, CASP4, BAG2, PSMD7, UACA, CXCL8, ABHD11, ALDH2, ZNF318, UCKL1, ALG3, RHNO1, ZFR, ZNF526, OTUD1, POLD3, RNF220,
TMEM39A, TLN2, GNA13, MRPS18C, OCIAD1, POLE3, MCTS1, MTERF3, FMC1, ESRP1, PTPRS, HAX1, PCED1A, REST, DCTN4, NAB2, POLDIP2, RBM39, EPG5, TCF7L2, FBLN7, GPT2, CYP24A1, CRAT, TMEM63C,
ZNF544, BCAR3, BIN1, SLC2A4RG, RBBP6, ARMCX1, MAPRE1, LMNB1, SDF4, PRKAR2B, PPP1R12C, SEC24D, KRTAP2-3, PLEKHA6, CRIM1, NT5C3A, NR1D1, BAX, MMP19, KDM4B, SMAGP, GNAI2, VEPH1, CMKLR2, CDK5R1,
ZCCHC2, EGLN2, ELOVL4, ZFYVE26, FAM167A, SLC35F6, KIF6, ALDH3A2, NME1, LYST, ATXN2L, DOCK9, DNAJC8, DIP2B, CAMK2D, EIF3B, CMTR2, ATG5, DNAJB1, OSMR, CIBAR2, PCID2, PKP3, DENND2B, TMEM80,
MAFK, HNRNPUL1, NOX5, SNX16, GLT8D1, RMDN3, TRAF2, SPATS2, LAPTM4B, SCMH1, IST1, KLF6, ZNF584, EVC, KIFC2, CSAD, UBAP2, SLC49A4, TGM1, NR1H3, STAU1, CAST, PRPF39, LHFPL2, TMEM14A,
SLC25A29, RAB29, TENT5A, SPATA2, RAB22A, IQGAP2, SMARCD3, NCOA6, ETFDH, HSPA8, ZNF669, SEC11C, TTC39A, RGS20, MRPL54, HIF1A, ZFAND4, PNPLA1, TOX4, C2CD2L, GET3, C5AR1, EIF1, HDAC5, OTULIN,
TJAP1, GDAP2, ZC3H12C, ZNF90, HDGFL2, SLC25A33, SH2D6, BRCA2, BSN, DYRK1A, C1orf216, RFFL, NID2, HOXB9, ATG101, CREB3L1, GFRA3, ADIPOR2, BCL2, TPRA1, NAA40, ORAI2, CEACAM19, ERCC4, CTR9,
KYAT1, ZNF202, CYP27B1, CCNYL1, MANF, TMEM201, GRIN2A, UBAC2, PLD6, NHEJ1, SC5D, HDAC7, SEC14L2, ARHGAP4, UQCC6, GAREM2, GPR160, DYRK1B, LPP, CLCN4, UBE2C, YPEL5, RP1, MKLN1, CYP11A1,
MAPK8IP3, STK4, DAAM1, PARP8, RTN4, HOXC13, MIEF1, SRCAP, ACVR1, ENPP2, NFX1, SPPL3, CD99, AGPAT3, SCN8A, SLC35D1, ETF1, PTOV1, HOXD3, RMI2, PER1, UBE2F, EPHA1, RITA1, PPIG,
CHTF8, HPS3, CNDP2, FLOT1, BMP2K, YME1L1, CREBRF, ITGB5, SF3B1, PSME3IP1, SYNJ2, MPP4, IGF2R, CD36, IWS1, MMP1, SCAMP3, AKAP10, KNL1, TRIM11, ARHGEF10, PRKAG2, SALL4, PLGRKT, P2RY8,
SETD5, NEDD8-MDP1, MTF2, EIF4A1, IP6K1, KIAA0513, SLC12A6, GMPR2, PPFIA4, ZBTB25, MRPL44, RXFP4, DDX17, NUP35, CTSC, LRP6, BARHL1, ETV6, EXOSC9, DEPDC1, ANKRD28, ADCY7, TAF1D, PLXND1, SNX8,
HMGN4, PHLDB2, RPRD2, GALT, FGF2, DRC1, PKN1, PSMB3, MOGS, ZMYND12, PRKAR1A, LAPTM4A, ECE2, SRD5A1, MMP2, PPIL3, SRCIN1, CNOT10, MYO9A, HNRNPL, MAST3, SH2B2, PGM1, MICALL1, GBA1,
CD274, LMBR1L, HSD17B11, COPS7A, PTPRH, HK1, CBX6, EPRS1
